GO term: 4-aminobutyrate:2-oxoglutarate transaminase activity
Species: Candida albicans SC5314
Database: Gene Ontology annotations
Description: Catalysis of the reaction: 2-oxoglutarate + 4-aminobutanoate = L-glutamate + succinate semialdehyde.
Identifier: GO:0034386
Parent terms: is a transaminase activity
Aspect: molecular function
Evidence codes: IEA electronic annotation; NAS non-traceable author statement

Genes annotated directly (1):
- UGA1 (4-aminobutyrate transaminase): enables, NAS PMID:11737641; IEA
